GO term: neuregulin receptor activity
Species: Bos taurus
Database: Gene Ontology annotations
Description: Combining with a neuregulin, a member of the EGF family of growth factors, and transmitting the signal from one side of the membrane to the other to initiate a change in cell activity.
Identifier: GO:0038131
Synonyms: NRG receptor activity
Parent terms: is a transmembrane signaling receptor activity
Aspect: molecular function
Evidence codes: IEA electronic annotation

Genes annotated directly (1):
- ERBB4 (erb-b2 receptor tyrosine kinase 4): enables, IEA
